AAA codon-amino acid adaptor activity
Candida parapsilosis CDC317, Gene Ontology annotations

A triplet codon-amino acid adaptor activity that recognizes an AAA codon.

Identifier: GO:0033443
Parent terms: is a triplet codon-amino acid adaptor activity
Aspect: molecular function
Evidence codes: ISM sequence model

Genes annotated directly (4):
- tK(UUU)1: enables, ISM PMID:9023104
- tK(UUU)2: enables, ISM PMID:9023104
- tK(UUU)3: enables, ISM PMID:9023104
- tK(UUU)4mt: enables, ISM PMID:9023104
